Organism: Homo sapiens
Source: Gene Ontology annotations
Aspect: molecular function
Evidence codes: IEA electronic annotation

Genes annotated directly (2):
- ACOX3: enables, IEA
- ACOX1: enables, IEA

GO term: very-long-chain fatty acyl-CoA oxidase activity
Catalysis of the reaction: a very-long-chain 2,3-saturated fatty acyl-CoA + O2 = a very-long-chain (2E)-enoyl-CoA + H2O2.
Identifier: GO:0044535
Synonyms: very long chain fatty-acyl-CoA oxidase activity; very-long-chain acyl-CoA oxidase activity; VLC fatty-acyl-CoA oxidase activity
Parent terms: is a acyl-CoA oxidase activity
